# MSN_427, allen brain

Organism: Homo sapiens
Source: Human Reference Atlas ASCT+B tables
Organ: allen brain
References: Siletti, Kimberly et al. 2022. "Transcriptomic diversity of cell types across the adult human brain." bioRxiv. https://doi.org/10.1101/2022.10.12.511898; https://doi.org/10.1101/2022.10.12.511898

Gene markers (3):
CTC-552D5.1, GABRG1, ISL1

Located in: brain
